amine transport
Homo sapiens, Harmonizome dataset GO Biological Process Annotations 2025

The directed movement of amines, including polyamines, organic compounds containing one or more amino groups, into, out of or within a cell, or between cells, by means of some agent such as a transporter or pore. (Gene Ontology, GO_0015837)

Link: http://amigo.geneontology.org/amigo/term/GO:0015837
Set type: biological process
Association: gene-biological process associations from curated gene annotations
Measurement: association by literature curation

Genes (8):
AQP8, AQP9, RHCG, SLC18A1, SLC18A2, SLC22A2, SLC44A1, SLC44A2
